transcription coactivator binding
Xenopus tropicalis, Gene Ontology annotations

Binding to a transcription coactivator, a protein involved in positive regulation of transcription via protein-protein interactions with transcription factors and other proteins that positively regulate transcription. Transcription coactivators do not bind DNA directly, but rather mediate protein-protein interactions between activating transcription factors and the basal transcription machinery.

Identifier: GO:0001223
Parent terms: is a transcription coregulator binding
Aspect: molecular function
Evidence codes: IBA biological aspect of ancestor

Genes annotated directly (2):
- LOC116406756 (transcription cofactor vestigial-like protein 4): enables, IBA
- vgll4 (vestigial like family member 4): enables, IBA
